Human mastadenovirus F single-stranded DNA-binding protein (gene: E2A)
Homo sapiens, Enrichr library Virus-Host PPI P-HIPSTer 2020

Set type: human proteins that interact, or are predicted to interact, with a virus or viral protein
Resource: http://phipster.org/

Genes (23):
- CTNNB1 (catenin beta 1)
- EP300 (EP300 lysine acetyltransferase)
- ESR1 (estrogen receptor 1)
- YWHAE (tyrosine 3-monooxygenase/tryptophan 5-monooxygenase activation protein epsilon)
- YWHAB (tyrosine 3-monooxygenase/tryptophan 5-monooxygenase activation protein beta)
- SFN (stratifin)
- YWHAG (tyrosine 3-monooxygenase/tryptophan 5-monooxygenase activation protein gamma)
- APP (amyloid beta precursor protein)
- BAG3 (BAG cochaperone 3)
- SRC (SRC proto-oncogene, non-receptor tyrosine kinase)
- UBC (ubiquitin C)
- TRIB3 (tribbles pseudokinase 3)
- CSNK2A1 (casein kinase 2 alpha 1)
- YWHAZ (tyrosine 3-monooxygenase/tryptophan 5-monooxygenase activation protein zeta)
- CHERP (calcium homeostasis endoplasmic reticulum protein)
- MACF1 (microtubule actin crosslinking factor 1)
- NPM1 (nucleophosmin 1)
- UBD (ubiquitin like modifier D)
- STAT1 (signal transducer and activator of transcription 1)
- YWHAH (tyrosine 3-monooxygenase/tryptophan 5-monooxygenase activation protein eta)
- YWHAQ (tyrosine 3-monooxygenase/tryptophan 5-monooxygenase activation protein theta)
- GRB2 (growth factor receptor bound protein 2)
- CDK2 (cyclin dependent kinase 2)
